# nitrous oxide

Organism: Homo sapiens
Source: DSigDB
Evidence: text mining of abstracts

Genes named with it (12):
- ARSA (arylsulfatase A): PMID 20532071, 21489770, 20661353, 20576633, 22428493, 21260942
- CFB (complement factor B): PMID 22924469, 23500053, 24328290, 23505264, 21850834, 23389341
- CYCS (cytochrome c, somatic): PMID 20613483, 21682764, 22103544, 21833336, 23535590, 24781903
- CYREN (cell cycle regulator of NHEJ): PMID 20299996, 23996222, 23476009, 23607009, 22385084, 24250916
- HSD17B6 (hydroxysteroid 17-beta dehydrogenase 6): PMID 24239572, 21682764, 24862955, 23110389, 24904540
- IL2 (interleukin 2): PMID 23395935, 21945742, 20339924, 20339924, 24159090, 22241467
- MTR (5-methyltetrahydrofolate-homocysteine methyltransferase): PMID 23347426, 22103938, 21680854, 23549382, 23546436, 22584536
- PARN (poly(A)-specific ribonuclease): PMID 21043260, 25088132, 25088133, 23609028, 24465406, 23731510
- PPT1 (palmitoyl-protein thioesterase 1): PMID 23229048, 23523728, 21796637, 23708866, 22241467
- SNRPB (small nuclear ribonucleoprotein polypeptides B and B1): PMID 22720579, 22835837, 23085418, 23520869, 23562568
- TNF (tumor necrosis factor): PMID 20530632, 21102377, 20519137, 23066265, 23964349, 22241467
- TNFAIP1 (TNF alpha induced protein 1): PMID 23607009, 24250916, 22584536, 23415654, 21461374
